Organism: Homo sapiens
Source: Enrichr library ClinVar 2025
Set type: genes associated with a disease
Resource: https://www.ncbi.nlm.nih.gov/clinvar/

Genes (15):
- POLE (DNA polymerase epsilon, catalytic subunit)
- RECQL (RecQ like helicase)
- RAD51C (RAD51 paralog C)
- PALB2 (partner and localizer of BRCA2)
- TP53 (tumor protein p53)
- PTEN (phosphatase and tensin homolog)
- RAD51D (RAD51 paralog D)
- ATM (ATM serine/threonine kinase)
- RINT1 (RAD50 interactor 1)
- POLD1 (DNA polymerase delta 1, catalytic subunit)
- STK11 (serine/threonine kinase 11)
- FANCC (FA complementation group C)
- BRIP1 (BRCA1 interacting DNA helicase 1)
- CHEK2 (checkpoint kinase 2)
- BARD1 (BRCA1 associated RING domain 1)

Gene set: FAMILIAL OVARIAN CANCER
